Vargatef
Homo sapiens, DSigDB

Evidence: approved drug, ChEMBL activity

Targets (2):
- AKT1 (AKT serine/threonine kinase 1)
- KDR (kinase insert domain receptor)
